SNU349
Homo sapiens, Harmonizome dataset DepMap CRISPR Gene Dependency

cell line derived from kidney (Cancer Cell Line Encyclopedia)

Link: https://depmap.org/portal/cell_line/ACH-000907
Set type: cell line
Association: gene-cell line associations by sensitivity of cell line to gene knockdown
Measurement: relative cell proliferation

Genes (292):
PDILT, IL12B, CASP4, OR4M1, FAH, SH3RF1, TOLLIP, OLFML2A, STH, CLDN16, MAP10, SLC12A6, MUSTN1, BMI1, OTOG, KLK14, SMTN, PCDH1, FKTN, AAK1, OR4K5, CLDN18, SMYD1, PARP3, OR10G2,
ZNF615, ZNF70, CD74, GH1, TNKS, ZNF532, HEPH, C1QA, TMPRSS6, TAT, ATRN, PRKN, ZFP30, AXL, SLC22A8, NEO1, RRAGD, OR4K2, AKR1D1, HAO2, TSTD1, SIGLEC9, SLC2A10, GRIK4, PRSS53,
KMT2E, S1PR2, NBL1, JCAD, FBXO3, KRTAP20-2, VPS26C, ATF6, KLF17, KBTBD13, GPR17, ADGRB1, CELA1, CRACDL, ZNF22, PSKH2, TNFRSF1B, OR2G2, GAD2, ASTN2, CRYBB3, TP53I11, S1PR4, OR2G6, DNM3,
SLC18A2, JAZF1, XTBD1, VPS35L, SPTLC2, MAP2K6, RAP1GAP2, PAQR7, PRSS50, APEX2, BICDL2, DIRAS3, OTOP2, LRRC75B, ACE, STK11IP, CSPG5, ADH7, RAX, C8G, UCHL3, SDR16C5, SLC16A11, PODN, SORCS1,
OPTN, CRACD, FGF4, PPTC7, ARMH1, ALPP, SIGLEC12, HK1, HEPACAM, ITIH1, UGT3A2, ATG16L1, AP1G2, CERKL, VWA3B, TMPRSS7, GAB2, SACS, SLC5A5, TDRD6, TBXT, ITM2C, IFI27, SLIT3, C16orf78,
CDHR4, TTLL11, PPP1R3D, ADCY8, KIR3DL2, HCAR1, GPX7, GGA2, ABHD12B, RBMS1, FAM135A, SAMD4A, CCR9, ABI3BP, TIGD5, ZC3HAV1, PTGR1, RGPD4, AIFM3, VAV2, RFX6, INSC, MTUS2, CAMKK1, OR4C3,
OCSTAMP, CACNA2D1, SLC9A6, SIGLEC5, TPM4, VPS39, PRR15L, SLPI, SOSTDC1, HOXB3, SGK3, OR6T1, ZBTB44, TSSK3, ARID1B, TRAPPC2L, ARHGAP4, CALCR, MAS1L, SERPINE1, OR8H2, KLHL34, GOT1L1, CEP295NL, GLCE,
DIDO1, CHST8, MAPT, MT1F, SLC22A15, INKA2, TNIK, KIFAP3, IL17RA, DNAJB7, GPR142, THEM5, OXCT1, C4orf46, MMP14, TJP3, EXT1, RIDA, ZNF703, AVPR1A, FBXO27, SARDH, CRHR1, XKRX, LY6D,
PRRG1, HTR1F, KCNA10, IFNA6, TTBK1, GOLGA4, PHGDH, TSPAN7, C1QC, SLC36A4, ITPR1, FCRL1, ZBTB39, MST1R, CLIC5, CELSR3, KREMEN1, TMEM185B, FAM209B, CNGB1, SLC9A2, SLC17A5, CST9, TRPM5, ABCC12,
MCEMP1, ESRRG, RASA4B, GABRA3, ARHGAP25, RCAN3, PF4V1, RIMBP2, VCL, PHF24, HSPA2, KRT18, SLC10A6, OR2Y1, TNFSF14, CLRN3, RHOJ, ADAM23, CIMIP2C, COG7, SLC27A3, LHFPL7, POSTN, GPR84, REG4,
HCRTR1, MPDU1, CCR3, SPSB2, WNT10A, CDV3, SIGLEC8, ANG, XKR4, OR56A3, NLRP4, TBC1D30, CNTLN, DCLK3, CGA, BNC1, SPRY3, SNRPA, CHAD, KIF5B, VPREB1, AQP10, RTL3, IQCF3, CRISPLD1,
CLHC1, SPMIP6, EREG, DEFB135, WFDC1, ZDHHC24, PCDH7, ESAM, SLC6A14, PCCA, PIK3CB, EXT2, ARHGEF16, TLR9, CNNM1, CHRND, FGFR1
